microRNA set: GO0042866 pyruvate biosynthetic process
Species: Mus musculus
Database: miEAA, miRWalk GO mature

microRNAs (2):
- mmu-miR-124-3p
- mmu-miR-140-5p
